Disease: synucleinopathy
Species: Caenorhabditis elegans
Database: Alliance of Genome Resources disease annotations
Description: A neurodegenerative disease that is characterized by the abnormal accumulation of aggregates of alpha-synuclein protein in neurons, nerve fibres or glial cells.
Identifier: DOID:0050890
Synonyms: alpha synucleinopathies; alpha-synucleinopathy; alpha synuclein pathologies; alpha synuclein pathology; a-synucleinopathies; a-synucleinopathy
Parent terms: is a neurodegenerative disease; is a Proteostasis Deficiencies
Child terms with annotated genes: Parkinson's disease (238); multiple system atrophy (11)
Evidence codes: IEA electronic annotation

Associated genes (4):
- dnc-1 (Dynactin subunit 1;Dynein associated protein domain-containing protein): marker via orthology, IEA based on Dctn1 (Rno)
- dnc-2 (putative dynactin subunit 2): marker via orthology, IEA based on Dctn2 (Rno)
- hum-2 (Dilute domain-containing protein;Myosin motor domain-containing protein): implicated via orthology, IEA based on Myo5a (Rno)
- unc-104 (Kinesin-like protein unc-104): marker via orthology, IEA based on Kif1a (Rno), Kif1b (Rno)

Further genes annotated to more specific terms (246):
hda-6, tbh-1, akt-1, ace-1, mir-230, spp-10, parp-1, gst-23, let-92, C45B11.6, unc-59, ned-8, fcho-1, mtrr-1, kcnl-2, unc-32, unc-61, scm-1, faah-6, hgrs-1, W07B8.4, dbn-1, atm-1, aak-1, gst-25,
vps-13A, mgl-2, ZK185.2, let-23, smf-2, smf-1, gtl-1, tyra-3, afd-1, mir-84, drp-1, faah-1, hlh-13, hmg-5, ipla-3, pmk-1, vdac-1, htt-1, mir-241, fzo-1, polg-1, mir-64, amx-2, mir-77, sdha-2,
ifg-1, nduv-2, tdp-1, C02D5.4, catp-5, tor-2, mppb-1, cest-2.3, ubh-3, C45B2.6, crt-1, lrk-1, har-1, mir-83, hsf-1, mir-80, nsf-1, tbp-1, gst-41, ser-4, hsp-6, unc-38, F32H5.1, cat-1, abl-1,
sod-1, gopc-1, apl-1, hsp-110, gyf-1, ttr-33, vacl-14, vps-11, dop-2, ndua-13, pgrn-1, dlg-1, sdha-1, cpr-3, daf-12, sir-2.1, rtcb-1, pgk-1, daf-2, gsto-1, atg-9, dnj-25, rme-2, hop-1, phac-1,
basl-1, mca-3, vps-41, dat-1, dop-3, glb-14, dop-1, manf-1, daf-16, sec-22, arx-5, miro-1, ace-3, mca-2, gst-1, jnk-1, rpt-2, rme-8, vps-34, mpk-1, F37B12.3, gipc-1, Y71H2AM.20, nab-1, djr-1.1,
sod-5, pdr-1, unc-63, nex-2, nhr-48, ZK1053.6, vglu-2, grk-2, acr-8, unc-57, acy-4, ceh-16, faah-5, F56A4.3, ndub-8, gba-2, vps-35, tif-1A, nhr-6, mir-1, unc-30, npr-24, hpk-1, atx-3, apg-1,
catp-7, tdc-1, mca-1, sel-5, catp-6, twnk-1, eat-4, cpr-2, mir-238, djr-1.2, glt-4, mir-50, gsto-2, gon-2, ced-3, tsp-17, ubh-2, mtp-18, aak-2, F56A4.4, vglu-3, pde-5, unc-26, Y62E10A.6, gst-44,
fpn-1.1, ser-2, coq-2, gst-10, bas-1, vha-7, grk-1, cpr-1, W01A11.1, smf-3, spp-8, ida-1, Y38E10A.8, psd-1, unc-76, Y45G12C.3, pink-1, faah-4, npp-11, glrx-10, mir-65, sel-12, glb-34, ubh-1, cat-2,
kcnl-3, gsk-3, yif-1, cpr-5, sod-3, glit-1, ipla-2, K04F10.1, cpr-4, rab-39, cpr-8, npr-4, glo-1, kcnl-1, hmgr-1, akt-2, atx-2, mdl-1, adh-5, gba-1, pdxk-1, exc-14, gakh-1, ucr-1, tppp-1,
cpr-6, K07H8.2, atg-7, gba-3, gba-4, cox-10, cpr-9, hsp-60, spcs-2, rskd-1, ace-4, gpi-1, ptc-1, pak-2, hsp-1, gsto-3, sod-2, rsr-2, gtl-2, mir-48, sek-1
